positive regulation of transcription regulatory region DNA binding (GO:2000679)
Mus musculus, miEAA, GO Annotations indirect mature

microRNAs (45):
mmu-miR-410-3p mmu-miR-125a-5p mmu-miR-29b-3p mmu-miR-363-3p mmu-miR-1894-5p mmu-miR-374b-5p mmu-miR-3065-5p mmu-miR-128-3p mmu-miR-101a-3p mmu-miR-144-3p mmu-miR-133a-3p mmu-miR-15a-5p mmu-miR-23a-3p mmu-miR-181b-5p mmu-miR-146a-3p mmu-miR-1a-3p mmu-miR-301b-3p mmu-miR-329-3p mmu-miR-369-3p mmu-miR-7a-5p mmu-miR-362-3p mmu-miR-3090-5p mmu-miR-214-3p mmu-miR-29a-3p mmu-miR-335-5p
mmu-miR-494-3p mmu-miR-24-3p mmu-miR-18a-5p mmu-miR-29b-2-5p mmu-miR-124-3p mmu-miR-130b-3p mmu-miR-30b-5p mmu-miR-290a-5p mmu-miR-292a-5p mmu-miR-344d-3p mmu-miR-17-5p mmu-let-7b-5p mmu-miR-344e-3p mmu-miR-362-5p mmu-miR-146a-5p mmu-miR-466i-3p mmu-miR-34b-5p mmu-miR-19b-3p mmu-miR-692 mmu-miR-346-3p
